mRNA binding
Xenopus laevis, Gene Ontology annotations

Binding to messenger RNA (mRNA), an intermediate molecule between DNA and protein. mRNA includes UTR and coding sequences, but does not contain introns.

Identifier: GO:0003729
Parent terms: is a RNA binding
Child terms with annotated genes: mRNA 3'-UTR binding (40); iron-responsive element binding (2); selenocysteine insertion sequence binding (2); mRNA 5'-UTR binding (3); mRNA cap binding (3); mRNA CDS binding (2); sequence-specific mRNA binding (6)
Aspect: molecular function
Evidence codes: IDA direct assay; IEA electronic annotation; ISS sequence or structural similarity

Genes annotated directly (3):
- cirbp.S (cold inducible RNA binding protein S homeolog): enables, IDA PMID:11095679; IDA PMID:13679363; IEA
- mettl14.L (methyltransferase 14, N6-adenosine-methyltransferase non-catalytic subunit L homeolog): enables, ISS; IEA
- cirbp.L (cold inducible RNA binding protein L homeolog): enables, IDA PMID:16600183; IEA

Genes annotated directly: enables, IEA (44):
arc.L, casc3.L, casc3.S, edc3.L, edc3.S, luc7l.L, luc7l.S, luc7l2.S, luc7l3.L, luc7l3.S, ncbp3.S, pcf11.S, rbm42.L, rbm42.S, rbm8a.L, rbm8a.S, sf3b1.L, sf3b1.S, slbp.L, slbp.S, snrpc.S, srsf1.L, XB5726464.S, XB5920187.S, ythdc1.L,
ythdf1.L, ythdf1.S, ythdf2.L, ythdf2.S, ythdf3.L, ythdf3.S, zar1.L, zar1.S, zar1l.L, zar1l.S, zar1l2.L, zar1l2.S, zfp36.L, zfp36l1.L, zfp36l1.S, zfp36l2.2.L, zfp36l2.L, zfp36l2.S, zfp36l2l.S

Genes annotated directly: enables, IEA; ISS (7):
fmr1.L, fmr1.S, fxr1.L, fxr1.S, fyttd1.S, ncbp3.L, nudt21.L

Genes annotated directly: enables, ISS (13):
cpsf6.S, dhx9.L, dxo.L, esrp1.L, lin28a.S, n4bp1.L, ncbp2.L, nudt16.L, rbm5.L, rbm5.S, rbmx.S, tdrd7.L, tpr.S

Further genes annotated to more specific terms (29):
- aco1.L (aconitase 1 L homeolog)
- ago2.L (argonaute 2, RISC catalytic component L homeolog)
- ago2.S (argonaute 2, RISC catalytic component S homeolog)
- cpeb1.L (cytoplasmic polyadenylation element binding protein 1 L homeolog)
- cpeb1.S (cytoplasmic polyadenylation element binding protein 1 S homeolog)
- cpeb3.L (cytoplasmic polyadenylation element binding protein 3 L homeolog)
- cpeb3.S (cytoplasmic polyadenylation element binding protein 3 S homeolog)
- cpeb4.L (cytoplasmic polyadenylation element binding protein 4 L homeolog)
- cpeb4.S (cytoplasmic polyadenylation element binding protein 4 S homeolog)
- dazl.L (deleted in azoospermia-like L homeolog)
- dnd1.L (DND microRNA-mediated repression inhibitor 1 L homeolog)
- eif3d.S (eukaryotic translation initiation factor 3 subunit D S homeolog)
- elavl1.L (ELAV like RNA binding protein 1 L homeolog)
- elavl1.S (ELAV like RNA binding protein 1 S homeolog)
- elavl2.L (ELAV like neuron-specific RNA binding protein 2 L homeolog)
- igf2bp3.L (insulin like growth factor 2 mRNA binding protein 3 L homeolog)
- igf2bp3.S (insulin like growth factor 2 mRNA binding protein 3 S homeolog)
- ilf3.L (interleukin enhancer binding factor 3 L homeolog)
- ilf3.S (interleukin enhancer binding factor 3 S homeolog)
- ireb2.L (iron responsive element binding protein 2 L homeolog)
- rbm24.L (RNA binding motif protein 24 L homeolog)
- rbm24.S (RNA binding motif protein 24 S homeolog)
- rc3h1.L (ring finger and CCCH-type domains 1 L homeolog)
- secisbp2.L (SECIS binding protein 2 L homeolog)
- secisbp2l.S (SECIS binding protein 2-like S homeolog)
- shfl.L (shiftless antiviral inhibitor of ribosomal frameshifting L homeolog)
- tial1.L (TIA1 cytotoxic granule-associated RNA binding protein-like 1 L homeolog)
- tial1.S (TIA1 cytotoxic granule-associated RNA binding protein-like 1 S homeolog)
- vps36.L (vacuolar protein sorting 36 homolog L homeolog)
